GO term: THO complex part of transcription export complex
Species: Caenorhabditis elegans
Database: Gene Ontology annotations
Description: The THO complex when it is part of the TREX (TRanscription EXport) complex that is involved in coupling transcription to export of mRNAs to the cytoplasm. In S. cerevisiae, it is composed of four subunits: Hpr1, Tho2, Thp1, and Mft1, while the human complex is composed of 7 subunits.
Identifier: GO:0000445
Synonyms: THO complex part of TREX complex
Parent terms: is a THO complex; part of transcription export complex
Aspect: cellular component
Evidence codes: IBA biological aspect of ancestor; IEA electronic annotation

Genes annotated directly (1):
- thoc-7 (THO complex subunit 7 homolog): part of, IEA; IBA

Genes annotated directly: part of, IBA (4):
- thoc-1 (Death domain-containing protein)
- thoc-2 (THO complex subunit 2)
- thoc-3 (WD_REPEATS_REGION domain-containing protein)
- thoc-5 (THO complex subunit 5)
